Structure: femur diaphysis
Species: Mus musculus
Database: Alliance of Genome Resources curated wild-type expression
Identifier: EMAPA:37538
Parent terms: part of femur
Aspect: anatomical structure

Genes expressed here (6):
- Csf1 (colony stimulating factor 1 (macrophage)): (TS28, RT-PCR) PMID:24948010
- Dlx3 (distal-less homeobox 3): (TS28, western) PMID:24948010
- Dmp1 (dentin matrix protein 1): (TS28, knock-in reporter) PMID:37036533
- Fgfr2 (fibroblast growth factor receptor 2): (TS28, RNA in situ) PMID:12756187
- Tnfrsf11b (tumor necrosis factor receptor superfamily, member 11b (osteoprotegerin)): (TS28, RT-PCR) PMID:24948010
- Tnfsf11 (tumor necrosis factor (ligand) superfamily, member 11): (TS28, RT-PCR) PMID:24948010
